# ZFPL1

Organism: Homo sapiens
Source: Enrichr library BioPlex 2017
Set type: proteins that physically interact with the named protein or belong to its complex
Resource: http://bioplex.hms.harvard.edu/

Genes (19):
- ACBD5 (acyl-CoA binding domain containing 5)
- TRDN (triadin)
- VAPA (VAMP associated protein A)
- OSBPL3 (oxysterol binding protein like 3)
- OSBPL6 (oxysterol binding protein like 6)
- TMPRSS11B (transmembrane serine protease 11B)
- MAS1 (MAS1 proto-oncogene, G protein-coupled receptor)
- RANBP6 (RAN binding protein 6)
- SYNE4 (spectrin repeat containing nuclear envelope family member 4)
- ERGIC3 (ERGIC and golgi 3)
- OSBPL2 (oxysterol binding protein like 2)
- SPAG9 (sperm associated antigen 9)
- ERGIC2 (ERGIC and golgi 2)
- PPP2R5E (protein phosphatase 2 regulatory subunit B'epsilon)
- C3AR1 (complement C3a receptor 1)
- HDAC10 (histone deacetylase 10)
- SLC39A12 (solute carrier family 39 member 12)
- SLC39A4 (solute carrier family 39 member 4)
- BZW2 (basic leucine zipper and W2 domains 2)
